RNF44
Homo sapiens, miEAA, NPInter mature

microRNAs (22):
hsa-miR-101-3p, hsa-miR-1208, hsa-miR-1237-3p, hsa-miR-1293, hsa-miR-1305, hsa-miR-141-3p, hsa-miR-144-3p, hsa-miR-200a-3p, hsa-miR-3160-3p, hsa-miR-3184-3p, hsa-miR-423-5p, hsa-miR-4254, hsa-miR-4256, hsa-miR-4283, hsa-miR-499a-3p, hsa-miR-568, hsa-miR-619-3p, hsa-miR-646, hsa-miR-769-3p, hsa-miR-876-3p, hsa-miR-9-3p, hsa-miR-93-3p
